Organism: Homo sapiens
Source: DisGeNET, all sources
Class: Disease or Syndrome

Score 0.3 or more (43):
NOS2, ABCC2, IL12A, SPIB, STAT4, TGFB1, TNFRSF1A, CLEC16A, MMEL1, ABCB4, ENTPD2, CXCL10, CXCL9, ALB, CXCR5, CD3D, CD80, CDH5, MAPK14, HIF1A, ICAM3, IGFBP1, IL7R, IL12B, IL12RB1,
KRT7, LOX, LOXL2, NFE2L2, NFKB1, NOS3, RELA, CCL5, SLC4A2, TYK2, ABCG2, KEAP1, NSA2, UBD, CYGB, SLC51B, DENND1B, SLC51A

Score 0.1 to 0.3 (52):
- AGT (angiotensinogen)
- AQP4 (aquaporin 4)
- COL1A1 (collagen type I alpha 1 chain)
- CCN2 (cellular communication network factor 2)
- DAG1 (dystroglycan 1)
- ACE (angiotensin I converting enzyme)
- HMOX1 (heme oxygenase 1)
- IL4 (interleukin 4)
- JAK2 (Janus kinase 2)
- MAS1 (MAS1 proto-oncogene, G protein-coupled receptor)
- MMP2 (matrix metallopeptidase 2)
- MMP3 (matrix metallopeptidase 3)
- MMP9 (matrix metallopeptidase 9)
- MMP13 (matrix metallopeptidase 13)
- REN (renin)
- RPS6KB1 (ribosomal protein S6 kinase B1)
- VEGFA (vascular endothelial growth factor A)
- PDE5A (phosphodiesterase 5A)
- MAP3K14 (mitogen-activated protein kinase kinase kinase 14)
- PPARGC1A (PPARG coactivator 1 alpha)
- SLCO1C1 (solute carrier organic anion transporter family member 1C1)
- HAMP (hepcidin antimicrobial peptide)
- ACE2 (angiotensin converting enzyme 2)
- HHIP (hedgehog interacting protein)
- CPEB1 (cytoplasmic polyadenylation element binding protein 1)
- CFTR (CF transmembrane conductance regulator)
- EIF4E (eukaryotic translation initiation factor 4E)
- FCGR2A (Fc gamma receptor IIa)
- IL12RB2 (interleukin 12 receptor subunit beta 2)
- IRF5 (interferon regulatory factor 5)
- LBR (lamin B receptor)
- NAB1 (NGFI-A binding protein 1)
- POU2AF1 (POU class 2 homeobox associating factor 1)
- RAD51B (RAD51 paralog B)
- STX1A (syntaxin 1A)
- RPS6KA4 (ribosomal protein S6 kinase A4)
- ELMO1 (engulfment and cell motility 1)
- TNFSF15 (TNF superfamily member 15)
- TSBP1 (testis expressed basic protein 1)
- CLCA4 (chloride channel accessory 4)
- IKZF3 (IKAROS family zinc finger 3)
- PLCL2 (phospholipase C like 2)
- TNPO3 (transportin 3)
- NPHP3 (nephrocystin 3)
- DCTN4 (dynactin subunit 4)
- TIMMDC1 (translocase of inner mitochondrial membrane domain containing 1)
- DCDC2 (doublecortin domain containing 2)
- WDR35 (WD repeat domain 35)
- FBXL20 (F-box and leucine rich repeat protein 20)
- LINC01100 (long independently transcribed non-coding RNA 1100)
- IL12A-AS1 (IL12A antisense RNA 1)
- TSBP1-AS1 (TSBP1 and BTNL2 antisense RNA 1)

Score below 0.1, mostly text-mined (37):
DLAT, ALPP, ATM, BMI1, CAV1, CAV2, CD27, CDKN1A, CTLA4, DBT, EDN1, ELF1, ESR1, FN1, GOT1, CXCR3, GSTP1, HGF, HLA-DRB1, ICAM1, IDO1, ITGAL, LEP, SERPINA1, PPARG,
STAT3, TFF3, TGFBR2, TLR4, TRPV1, PDHX, TNFSF10, ABCC4, GNLY, NUP210, PTPN22, GHRL

Disease: Biliary cirrhosis
UMLS: C0023892
